Thrombosis
Homo sapiens, DisGeNET, all sources

UMLS: C0040053
Class: Pathologic Function

Score 0.3 or more (49):
F2 SERPINC1 FGA PLAU P2RY12 F5 F3 SERPINE1 PROC VWF PROCR PLAT PROS1 SELP ADAMTS13 CRP FCGR2A GAS6 GP1BA PF4 PTGS2 THBD TNF VHL MERTK
AGT BDKRB2 CD2 CYP2C19 CYP3A5 EPO F9 F10 FLT3 FUT4 GUCY1A1 HGF HMOX1 KLKB1 MAS1 P2RY1 PDE3A PODXL PTGER3 TYRO3 KLF4 SIRT1 VKORC1 BCRP3

Score 0.1 to 0.3 (7):
APOH C5AR1 CD40LG PIK3CB TBXAS1 ACE2 JAK2

Score below 0.1, mostly text-mined (42):
- MTHFR (methylenetetrahydrofolate reductase)
- ITGA2 (integrin subunit alpha 2)
- ITGB3 (integrin subunit beta 3)
- NOS3 (nitric oxide synthase 3)
- CPB2 (carboxypeptidase B2)
- F8 (coagulation factor VIII)
- MPL (MPL proto-oncogene, thrombopoietin receptor)
- P2RX1 (purinergic receptor P2X 1)
- TFPI (tissue factor pathway inhibitor)
- VASP (vasodilator stimulated phosphoprotein)
- ANXA5 (annexin A5)
- C1QBP (complement C1q binding protein)
- C4B (complement C4B (Chido/Rodgers blood group))
- CD55 (CD55 molecule (Cromer blood group))
- DCN (decorin)
- EGR1 (early growth response 1)
- ENG (endoglin)
- F11 (coagulation factor XI)
- F13A1 (coagulation factor XIII A chain)
- FGB (fibrinogen beta chain)
- FGG (fibrinogen gamma chain)
- ICAM4 (intercellular adhesion molecule 4 (Landsteiner-Wiener blood group))
- IL1B (interleukin 1 beta)
- IL6 (interleukin 6)
- ITGA2B (integrin subunit alpha 2b)
- LEP (leptin)
- LEPR (leptin receptor)
- LPA (lipoprotein(a))
- PECAM1 (platelet and endothelial cell adhesion molecule 1)
- PTGS1 (prostaglandin-endoperoxide synthase 1)
- SLC19A1 (solute carrier family 19 member 1)
- TBXA2R (thromboxane A2 receptor)
- PLA2G6 (phospholipase A2 group VI)
- TNFSF14 (TNF superfamily member 14)
- IRAG1 (inositol 1,4,5-triphosphate receptor associated 1)
- KLF2 (KLF transcription factor 2)
- GP6 (glycoprotein VI platelet)
- CD177 (CD177 molecule)
- SCUBE2 (signal peptide, CUB domain and EGF like domain containing 2)
- SCUBE1 (signal peptide, CUB domain and EGF like domain containing 1)
- TUBB1 (tubulin beta 1 class VI)
- CANT1 (calcium activated nucleotidase 1)
